AGER -> NF-kB Signaling
Homo sapiens, Enrichr library Elsevier Pathway Collection

Set type: genes taking part in a curated pathway
Resource: http://www.transgene.ru/disease-pathways/

Genes (10):
- AGER (advanced glycosylation end-product specific receptor)
- AKT1 (AKT serine/threonine kinase 1)
- HMGB1 (high mobility group box 1)
- KRAS (KRas proto-oncogene, GTPase)
- NFKBIA (NFKB inhibitor alpha)
- PDPK1 (3-phosphoinositide dependent protein kinase 1)
- S100A1 (S100 calcium binding protein A1)
- S100B (S100 calcium binding protein B)
- S100P (S100 calcium binding protein P)
- TTR (transthyretin)
